Drugs and their targets in the Therapeutic Target Database (DSigDB)
Organism: Homo sapiens

CHEMBL604538: inhibitor of HSD11B1
CHEMBL238834: inhibitor of HSD11B1
CHEMBL238620: inhibitor of HSD11B1
CHEMBL238832: inhibitor of HSD11B1
CHEMBL1095047: inhibitor of HSD11B1
CHEMBL1083423: inhibitor of HSD11B1
CHEMBL539200: inhibitor of HSD11B1
phenylarsine oxide: inhibitor of HSD11B1, PTPDC1; drug s of HSD11B1
CHEMBL239261: inhibitor of HSD11B1
CHEMBL396859: inhibitor of HSD11B1
AMG-221: inhibitor of HSD11B1
CHEMBL238234: inhibitor of HSD11B1
AC1O7GKN: inhibitor of HSD11B1
MERCK-544: inhibitor of HSD11B1
CHEMBL439203: inhibitor of HSD11B1
CHEMBL245393: inhibitor of HSD11B1
CHEMBL396928: inhibitor of HSD11B1
1-(4-methylphenyl)sulfonyl-4-(3-nitropyridin-2-yl)piperazine: inhibitor of HSD11B1
CHEMBL392808: inhibitor of HSD11B1
ABIETIC ACID: inhibitor of HSD11B1
CHEMBL218285: inhibitor of HSD11B1
arylsulfonylpiperazine, 25: inhibitor of HSD11B1
CHEMBL1082497: inhibitor of HSD11B1
CHEMBL393079: inhibitor of HSD11B1
L-658758: inhibitor of HSD11B1, ELANE; drug s of HSD11B1
AC1NCCOG: inhibitor of HSD11B1
CHEMBL398098: inhibitor of HSD11B1
CHEMBL435559: inhibitor of HSD11B1
CHEMBL1269124: inhibitor of HSD11B1
CHEMBL561076: inhibitor of HSD11B1
CHEMBL218286: inhibitor of HSD11B1
GLYCYRRHETINIC ACID: inhibitor of HSD11B1, ANPEP, HSD11B2
glycyrrhizin: inhibitor of HSD11B1, HSD11B2
UNII-0S3BIF6H0Q: inhibitor of HSD11B1, HSD11B2
AKbetaBA: inhibitor of HSD11B1, HSD11B2
BVT-14225: inhibitor of HSD11B1, HSD17B1
FLAVANONE: inhibitor of HSD11B1, MAOB
CORTICOSTERONE: inhibitor of HSD11B1, NR3C2
Ganoderic acid A: inhibitor of HSD11B2
CHEMBL505161: inhibitor of HSD17B1
